positive regulation of smooth muscle cell proliferation
Gallus gallus, Gene Ontology annotations

Any process that activates or increases the rate or extent of smooth muscle cell proliferation.

Identifier: GO:0048661
Synonyms: positive regulation of SMC proliferation; up regulation of smooth muscle cell proliferation; up-regulation of smooth muscle cell proliferation; upregulation of smooth muscle cell proliferation
Parent terms: is a positive regulation of cell population proliferation; is a regulation of smooth muscle cell proliferation
Regulates: positively regulates smooth muscle cell proliferation
Child terms with annotated genes: positive regulation of vascular associated smooth muscle cell proliferation (17)
Aspect: biological process
Evidence codes: IEA electronic annotation; IMP mutant phenotype

Genes annotated directly (1):
- RBPMS2 (RNA binding protein, mRNA processing factor 2): involved in, IMP PMID:22683258; IMP PMID:25064856

Genes annotated directly: involved in, IEA (13):
- BMP4 (bone morphogenetic protein 4)
- FOXP1 (forkhead box P1)
- HBEGF (heparin binding EGF like growth factor)
- HMOX1 (heme oxygenase 1)
- ID2 (inhibitor of DNA binding 2, HLH protein)
- IGF1 (insulin like growth factor 1)
- IL6R (interleukin 6 receptor)
- NR4A3 (nuclear receptor subfamily 4 group A member 3)
- PDGFB (platelet derived growth factor subunit B)
- PDGFRB (platelet derived growth factor receptor beta)
- PIK3R1 (phosphoinositide-3-kinase regulatory subunit 1)
- SERPINF2 (serpin family F member 2)
- THBS1 (thrombospondin 1)

Further genes annotated to more specific terms (15):
ADAMTS1, BMPR1A, DNMT1, ERN1, FGF9, FOXJ2, IGFBP5, JUN, LDLRAP1, MEF2D, MFN2, MMP2, MMP9, P2RY6, RGCC
